# Wiskott-Aldrich syndrome

Organism: Homo sapiens
Source: DISEASES (Jensen lab), knowledge channel; confidence from 1 to 5

A syndrome that is characterized by abnormal immune system function and a reduced ability to form blood clots resulting from a decrease in the number and size of blood cell fragments involved in clotting (microthrombocytopenia).

Genes annotated directly (1):
- WAS (WASP actin nucleation promoting factor): confidence 5, MedlinePlus

Identifier: DOID:9169
Synonyms: Aldrich syndrome; eczema-thrombocytopenia-immunodeficiency syndrome; eczema-thrombocytopenia-immunodeficiency syndromes; IMD2; immunodeficiency 2; WAS
Parent terms: is a X-linked recessive disease; is a hemorrhagic disease; is a lymphopenia; is a Inherited Blood Coagulation Disease
